Gene list: periventricular stratum of r5Co
Species: Mus musculus
Database: Enrichr library Allen Brain Atlas
Set type: genes expressed above or below the brain average in a brain structure
Resource: http://www.brain-map.org/

Up-regulated or higher (301):
Abca4, Acaa2, Acacb, Acadsb, Ace, Ccr9, Acot12, Actr6, Adam2, Adam29, Adcy10, Adgra3, Adgrf2, Adgrf3, Adgrg4, Aga, Agpat2, Alpk1, Alpl, Ankar, Ankrd60, Anxa9, Aqp1, Aqp5, Arhgef19,
Arl11, Armc2, Arpc1b, Atad2b, Atp11a, Aurkc, Axl, Bcam, Bst1, C12ORF60, C17ORF97, C1ORF115, C1ORF228, C21ORF62, C2ORF40, C3ar1, C5ar1, C6ORF165, C7ORF62, C8ORF82, Cab39l, Card9, Cass4, Ccdc13, Ccdc157,
Ccdc54, Ccl20, Ccl28, Ccr2, Ccr5, Cd48, Cd74, Cdh17, Cdh3, Cdt1, Cep70, Cfap263, Cfap65, Ckap2, Cldn1, Cldn2, Clec12a, Clec1b, Clec4n, Cnot2, Ccr4, Col4a4, Col8a2, Col9a3, Colec12,
Cp, Creb5, CST9L, Ctnna1, Ctsc, CYP4F22, Cysltr1, DAZ2, Dnajc19, Dnajc3, Dpy19l4, Dtymk, Ech1, Edar, Efemp1, Efs, Eif2a, Elf2, Elmo3, Emp1, Emx2, Eng, Enpp2, Entpd2, Epas1,
Ephx1, Erlin2, Etfrf1, Etv2, Ezr, F11r, F13a1, F9, Fam234a, Fancm, Fbn1, Fbxw8, Fkbp9, Fmo5, Folr1, Foxd1, Fzd2, Fzd4, Gja8, Gldn, Gng5, Gosr1, Gp1ba, Gpr119, Gprc5c,
Heca, Heph, Hoxa9, Hoxd8, Hpdl, Hpgd, Id1, Igf2bp2, Igfbp7, Il1a, Il6, Impg2, Irf1, Itih2, Kank2, Kcne2, Kcnk7, Kdelr2, Kirrel1, Kl, Klhdc8b, Lamb2, Ldaf1, Lif, LOC81691,
Loxl4, Lrp10, Lrp5, Lvrn, Lypd3, Mageb1, Mapk1ip1l, Marchf3, Matn3, Mcoln3, Mettl4, Mgmt, Mgp, Miga1, Mixl1, Mmp14, Mmut, Morc4, Mr1, Ms4a3, Msx1, Myo7a, Naaa, Naalad2, Ncr1,
Ndp, Nedd1, Nell1, Nemp1, Nemp2, Neu4, Nfya, Nhej1, Nid2, Nkg7, Notch2, Npat, Nrm, Nyx, Odad4, Ooep, OR11L1, Or2t1, Or52d1, Or6k2, Otx2, P2rx7, Pate2, Pbxip1, Pcgf5,
Pcolce, Pds5b, Phldb2, Pigv, Pik3cg, Plekhg2, Pole2, Pomc, Pou2f3, Prlr, Prpf4, Prps1l1, Prr15, Pth1r, Ptprh, Rap2c, Rbp1, Reg4, Rinl, RNASET2, Rps27l, Rtel1, S1pr3, S1pr4, Scarf1,
Sema3b, Serpinb13, Serpinh1, Serpini2, Siglec1, Slain2, Slc16a9, Slc22a14, Slc24a5, Slc2a5, Slc31a1, Nat2, Slc40a1, Slc4a5, Smpdl3a, Snx8, Sod3, Sorbs3, Sostdc1, Spast, Spg11, Sspo, Steap1, Steap4, Stil,
Stxbp4, Sumo3, Syce3, Synrg, Sypl1, Taar5, TAS2R10, Tax1bp3, Tbata, Tbc1d1, Tbc1d2b, Tbc1d9, Tcf21, Tek, Tex12, Ticam1, Tktl1, Tlx1, Tmem232, Tmem237, Tmem245, Tmem72, Tmem95, Tnfrsf1a, Tnfsf13,
TP53BP2, TRIM6-TRIM34, Trpm3, Trpv4, Tspo, Tssk3, TTC30A, Ubxn10, Unc13c, Unc13d, Vcam1, Wdr86, Wdsub1, Wfdc2, Wfikkn2, Wls, Zan, Zcchc4, Zfp217, Zfp488, Zfp580, Zfp69, ZNF267, ZNF595, ZNF658,
ZNF764

Down-regulated or lower (300):
Reep2, Pam, Scg5, Tmeff2, Sppl3, Nsfl1c, Psd, Dnajb5, Syn1, Phf12, Donson, Zdhhc17, Pitx1, Grik5, Unc13a, Dohh, Cacnb2, Adcyap1r1, Bex1, Cdh10, ZNF286A, Brwd3, L1cam, Add2, Ralyl,
Sim2, Cfdp1, Gabrg2, Amd1, Cacna2d2, Atp8b2, Nudcd1, Grid1, Usp30, Uhmk1, Txndc12, Spred3, C4ORF46, Garnl3, Npdc1, Rere, Anapc5, Cer1, Pacsin1, Zmiz2, Ptp4a3, Plcd3, Fcho1, Zcchc18, Birc6,
FAM127C, Scoc, Aip, Lbx1, Dus3l, Slitrk1, Usp27x, Erh, Rab3gap1, Ogfod1, Gpat4, Gabrb2, Tmem79, Rps26, Mapk8ip3, Ipo9, Ppp1r1a, Matk, Csmd3, Pak1, Vgf, Mtmr7, Ppp3ca, ZNF804B, Sub1,
Vapa, Clstn3, Gdf3, Msl1, Eid1, Tmem126a, Ssr2, Gps1, Ndrg4, Akap11, Cdh13, C5ORF42, Ip6k1, Stard3nl, Celf4, Kifc2, Dhx9, Tro, Fastk, Gpr107, Jpt1, Fndc3a, Pja2, Synj2bp, Arnt2,
Secisbp2, Spats2l, Zc3h11a, Zdbf2, Zfyve16, Hpcal4, Usp14, Myo5a, Phax, Gtf3c1, Atp8a1, Celsr3, Hap1, P4htm, Cit, Rhov, Capn7, Chfr, Sh3glb2, Ttc1, Prkacb, Abhd12, Olfm2, Atxn10, Snx3,
Usp22, Phka1, Ank3, Snrpn, Mapre3, Slitrk3, Man1b1, Gpc5, Gpr171, Lnpep, Ube2o, Agl, Ppp1cb, Trub2, Cnnm1, G3bp2, Rasgef1a, Aatf, Tafa5, Eef1a2, Kif13a, Bin1, Dusp10, Mecp2, Pdpk1,
Kbtbd4, Kif24, Chd5, Magee1, Slc9a6, Plp2, Tcea2, Snurf, Med12l, Adcy2, Mycbp2, Elp3, Cbln2, Trim2, Shc3, Sympk, Tspan7, Scn2b, Mttp, Pcdh19, Bloc1s2, Pcsk1n, Mtmr4, Sdf4, Dusp7,
Grip1, Eml2, Usp29, Prkar1a, Rab6a, Becn1, Brd1, Ncaph2, Ehd2, Tspyl4, Tceal6, Fyb1, Nckap1, Atxn7l3, Ptpn23, Sema4f, Prg3, Sf3a3, C19ORF66, Aff4, Bclaf1, Nudt11, Nlgn3, Erp44, Hprt1,
Set, Syn2, Cspg5, Arl4c, Cacna1e, Zmym2, Arl10, Atp13a2, Ptdss1, Pja1, Elmod1, Grb2, Pnma8b, Oprl1, Ptprs, Tmem179, Zfr2, Arl16, Tfe3, Trmt1, Ube2k, Sart3, Btrc, Bmf, Zcchc12,
Kidins220, Polr3b, Kif1a, Dynlrb1, Sumo1, Cend1, Map6d1, Syngr1, Sgsm1, Ctns, Faim2, Eif4a1, Smarca1, Klhl22, Evl, Ylpm1, Grm7, Sox12, Snapin, Morf4l1, Cacna2d3, Flot2, Trim44, Spock2, Myef2,
Adam15, Dnajc11, Fbxw11, Prkar1b, Stmn3, Kpnb1, Rasgrf2, Srsf3, Svop, Nicn1, Katnal1, Dnajc21, Tubb3, Ubr3, Scn2a, Abr, Cpne6, Pik3c3, Phlpp2, Fstl5, Rpl17, Trp53bp1, Psma6, Rpl26, Slf2,
Rab6b, Prkce, Nub1, Chd3, St8sia3, Ttyh3, Lmod3, Fga, Lrrc7, Wwp2, Hdgfl3, Spock3, Vstm2b, Prrc2b, LOC728392, Ap3b2, Actr8, Rab2a, Lrp11, Ttc14, Nxph1, Gnao1, Begain, Nop56, Syt5
